Factor: ZNF614 (zinc finger protein 614) (part 2 of 2)
Species: Homo sapiens
Database: GTRD 20.06
Method: at least one ChIP-seq meta-cluster of the factor in the promoter, -1000 to +100 bp from the transcription start site

Bound genes, continued:
MRPL35, SMIM2-AS1, NSA2, UBE2Z, NR2C2AP, ENSG00000279799, SERPINF1, SLC39A13, ZNF524, NPHP3, RBAK, DBIL5P, LHFPL5, MTMR2, NKAIN1, TIMM22, TGILR, ENSG00000213204, GSTO1, COMMD2, MIR3180-4, FSAF1, SETDB2, TRIM36, ABCD4,
CTSB, PCNX4-DT, ENSG00000271049, AC005332.1, NIT2, CDIPT, AC008897.2, TGIF2, RBFOX2, FNIP2, UBE3D, SLC30A6, DCXR-DT, ITFG1, NUFIP2, CLDN23, VCPKMT, CCDC146, INHA, MASP1, SLC17A6, CRYBB2P1, DNLZ, GPRC5D-AS1, ENSG00000236307,
NARF, TNIP1, TRIP10, SND1, AL627171.1, ATXN7L2, SNORA74C-1, RN7SL3, ZSCAN16, B3GAT3, MAP4K5, VAMP8, SYCE3, LMO1, FAM8A1, SPATA6L, LYZ, PACSIN2, IGSF8, PTPRN, RPL7L1, ATR, RALGAPA1, UTP23, VNN3P,
AL020997.2, LINC01101, TMEM167B, FBLL1, PAQR4, UTP4, AL157400.3, LSM12, AC245140.2, E2F1, FAHD1, POLR1F, ENSG00000124593, ZWILCH, GNG4, AP001107.5, EEF2, NGRN, SERPINA3, ENSG00000224086, SPOPL, PERM1, ENSG00000256861, ATP2B1, MAPKBP1,
ENSG00000267385, LOC100130612, KLF13, CDH23, FAM216A, WSB2, MRPL28, ZNF232, SEC23A, NCBP3, C19orf38, MCOLN1, ZNF3, AL034349.1, SHF, DIAPH3, CCDC22, TINF2, HSPA1A, Z93241.1, AL132712.1, YTHDF2, MRPL39, NQO1-DT, COPB1,
RNU7-27P, KRI1, RN7SL736P, GSTK1, UAP1, MRPL9, STIM2, NPPA-AS1, RHOB, HNRNPD, RNU6-563P, ACSL3, DCAF11, VASP, SLC35F5, TSPEAR-AS1, MIR100HG, HPS1, SSBP1, ARB2A, TNS1, AC008440.3, CLNS1A, BOD1L1, ADGB-DT,
ENSG00000227790, ABCA5, DLG5, FKBP15, CEP95, KHNYN, ITPRIP, ZBTB33, COPS5, WDR11, ENSG00000223797, UBL5, KIAA2013, RNF19B, TNRC6B, SYT4, TXNRD2, VPS51, RANBP3, SNRPD3, CHCT1, RSL24D1, UBQLN1-AS1, ZFYVE27, RPS2P46,
CAD, AGK-DT, ENSG00000248925, IFT56, NIPSNAP2, AC068831.6, OSBP2, SMYD5, MPPE1, DGCR6L, C19orf53, HTR5A, WDR59, TRAM1, B4GAT1, LOC124900275, DDX42, ENSG00000223349, LINC01549, CDC16, RMP24, ATP6V0A1, LAMP2, IGLV1-51, ENSG00000064489,
SORBS3, TRAPPC5, RAD9B, PPP1R10, MASP2, PPA2, HSPA2, ZNF491, MRPS25, VPS4A, RFFL, ENSG00000248740, LOC101929408, APPL1, BICRA, KATNA1, FOXP1, ENSG00000235084, STOM, SDAD1, PPFIA3, PPP1CB, PNMT, SPMIP6, RPL36A-HNRNPH2,
SCAI, TMEM101, METTL6, KCNC1, C10orf88, COPS6, MORN2, GPRC5C, POLE4, BCO2, PSMF1, MTF2, TRIR, ATP6V0D1, CYB5R4, MRPL57, BCL9L, NXF1, RPL36A, GCLC, ENSG00000243243, ENSG00000232406, TSEN2, TLN1, KPNA4,
FMO5, ENSG00000244167, UBA6-DT, MALAT1, SGO2, ARFGAP1, NOM1, DHX29, SSTR5-AS1, PRO1804, AC131235.3, PPARD, GPATCH4, TOP3B, CCT8, NDUFA6, COMMD8, DSP-AS1, MLXIPL, FBXO25, INKA2, AC025048.1, GSX1, DBP, MAOA,
KIF1C, ENSG00000276805, LINC00957, RPL4, EPHA2, SAT1, NHLRC1, FADS1, SVIP, WASHC2FP, ENSG00000250115, RAB40C, ACP2, STX8, OPRM1, NECAB2, RPA1, PHIP, PRPSAP2, ENSG00000231991, AL358933.1, DENND4A, ENSG00000234350, ANXA4, SASS6,
OSTM1, RCOR1, RETSAT, G2E3, MDH2, ENSG00000217801, PKMYT1, DNAJC7, H1-10, GALNT12, GTF3C3, VAMP1, LINC02614, DYM, UIMC1, AL592402.1, NUDT7, RGP1, TRADD, AC064807.3, JRK, FABP5P3, CSNK1G3, GNPNAT1, RPL4P6,
ZNF225-AS1, LINC00467, ERCC6L2, ENSG00000196295, ENSG00000267228, AJUBA, ENSG00000256164, H2BC10, ENSG00000230310, VPS52, LGALS3BP, CASP4, GPN3, ENSG00000250264, ADGRG3, ZNF277, SLC6A6, VTRNA1-2, COPS8-DT, STAT4, NOC4L, RAB43, FAM3B, SEPSECS, ENSG00000273734,
ZNF589, LNC-LBCS, ENSG00000212127, FUS, ATG12, ABHD16A, DLL1, ENSG00000214439, AC133550.3, PEX5L, MAP1LC3B, DYNC2I1, PSMD6, FIBCD1, C1orf52, PRH1, PPP1R8, BORCS8, ENSG00000283162, XPNPEP3, WASHC5, SMYD2, ZNF148, MLEC, MRPS10,
CNPY2, PALM, VPS33B-DT, EBLN3P, ENSG00000252192, SELENOP, WDR24, POLR3C, OTUD7B, ZC3H4, ENSG00000225969, TMEM161B, MMP15, AURKAIP1, ZNF420, RCHY1, GUSBP2, EIF4ENIF1, ZNF432, CERS5, MAPK14, ENSG00000258620, E2F3, HPCAL1, GAL3ST1,
RPS6KL1, HM13-IT1, RMI2, NEURL2, MGRN1, MRPL45, MIR1538, ENSG00000206828, DNAJC25, ENSG00000259215, AAAS, FABP1, LOC124906195, CATSPERD, UROD, HRAS, NFATC3, PHLPP2, INTS5, ENSG00000262481, C11orf52, CEP68, NAA80, LOC102723305, ZNF782,
H4C5, SEMA3B, ARL6IP5, YPEL3-DT, ENSG00000258665, HAVCR1, TREX1, RAB32, HCG20, DNM1L, LINC00216, USP4, EIF3L, H2AC17, CNBP, DRC12, KRT10-AS1, CDKN1B, MIR34AHG, SAR1B, NIP7, SFSWAP, H3C12, LOC124900322, ACOX3,
MSRB2, PARAIL, ENSG00000256966, COPA, PTK2, TOMM22, MED9, DUT-AS1, RGN, SSR1, LRRC28, RREB1, AC008750.5, RHBDF1, BLOC1S5-TXNDC5, HDHD2, AL732314.6, PAFAH2, BTNL12P, INAVA, IPO9-AS1, EEF1A1P23, JRKL, ENSG00000255663, ENSG00000258633,
UBL7, HSPA2-AS1, MIR5694, RN7SL832P, AURKA, AC242426.2, NLE1, SRA1, SLC7A6OS, ASCC1, CCDC110, HDGF, KGD4, TRIAP1, TAF1B, CNOT12, CIDECP1, TNS3, NFS1, MRPL12, WDR4, TINAGL1, PSMB9, SOCS5, PLXNB3,
FERMT1, PIP5K1A, MICU1, NDUFA10, TOM1, HNF4A-AS1, SRGAP1, ZNF354B, UBC, VARS1, ENSG00000278013, SC5D, CCDC92B, SRRD, ITGB5, ENSG00000260927, AP003031.1, NIPAL1, AC083843.2, EIF1B, FBXO31, TMEM14B-DT, TRIM62, PIPOX, LOC124902860,
GPR39, ANKRD39, JAK3, ENSG00000260806, CATSPERB, POFUT2, IQCC, FLJ38576, AC017002.1, AL161937.1, PIGW, FBXO44, KBTBD6, POMGNT1, AC015912.3, CNKSR3, ENSG00000256028, HMG20B, LPIN3, ELP1, AGAP3, ERCC2, ZNF767P, NMT1, PDSS2,
DNAI7, AQP3, AC005786.2, C18orf54, AC010976.1, ABCA4, B3GNT2, RUFY4, CETN3-AS1, MAML3, CD80, LASP1, PIGG, POLG-DT, AL021878.2, SARDH, ALCAM, PRCC, TP53, GPT2, PPP4R2, RAP2C, ENSG00000280151, ANKRD23, FSD1,
PRH1-PRR4, COIL, ENSG00000257052, PPIH, SEMA4C, AL355303.1, TTC4, ENSG00000272916, RGS14, ATG4B, PIP4P1, FGGY, ENSG00000237166, LCORL, KLHDC4, AP002478.2, ZC3HC1, SOCS4, SAP18, OLFM1, ZFAND3, ARRDC3-AS1, ZFP37, DIABLO, PDCD2L,
AL451137.2, AL392046.1, DNAJB12, PAQR9, GLI1, EID2, NCOR2, MBTD1, MYLIP, BPIFB2, AC242426.3, FAM13A, TTC39C, AC009720.1, SAP30, ETV4, RTEL1-TNFRSF6B, ENSG00000120709, PLXND1, ATOX1, TSPAN4, RNF216, HDIP1, SLC25A51, SARNP,
ENSG00000255198, BRMS1L, ENSG00000281162, LINC02093, APOC2, POLE, RNF6, ENTPD8, ENSG00000226239, LOC124904642, ENSG00000181135, ABLIM2, PLXNB1, ZFR2, STAR, EIF5A2, PUM1, CENPO, SAMD8, RXYLT1, NFU1, LINC01909, LINC00574, ENSG00000276784, AC012313.9,
MTERF1, ZNF775, ENSG00000279048, PSMD4, HEY1, ONECUT1, OVCA2, ERCC5, TOB1, PSMA1, THAP7-AS1, AC093424.1, ENSG00000259738, TMED2, ZCWPW1, FRG1-DT, ENSG00000265257, CBX5, NSD3, ENSG00000266997, TRIM67, MIR5708, ENSG00000268107, BNIP1, PSME3,
ATP23, IQSEC1, TEX14, PAPOLA, OGDHL, SUFU, ARPC1B, RPTOR, BCDIN3D-AS1, AC063962.1, COX7B, STX18, C8orf76, NPRL3, SIAE, ENSG00000258186, TUBB2A, CHPF2, RNU6-927P, SNHG11, ENSG00000274562, KCTD8, AC010761.5, RNVU1-19, GAREM1,
ANO10, TUBA3FP, CAPRIN2, FBXO4, LOC102723324, CYREN, AFF4, RAD18, KDM5B, ATP5IF1, DHRS4L2, YJU2, ENSG00000258446, KIAA0232, NDUFB9, GALK2, CKAP4, FAR2P3, HINFP, HDAC11, ETV6, NRSN2, AC145285.3, ASPH, ZNF594-DT,
NBPF19, ENSG00000197536, ENSG00000254699, KAT8, SRPK1, ITGA9-AS1, PALLD, BCAR3, CIDEC, UBE3C, ENSG00000263809, AL360270.3, AC022400.4, SMIM20, ERLEC1, ENSG00000225138, AC128709.1, ZNF384, MYSM1, LOC124903031, TRIP4, ENSG00000280362, AC068473.5, PLXDC1, CLP1,
CEP78, AL133396.2, TLCD3B, TEFM, PDPR, ZNF322, AC027801.1, PWWP2B, RRP7A, ANGPTL8, MAPK6, LARP1, NQO2, SEC61A1, METTL13, WIZ, UGT2B10, ANKRD6, POLR1HASP, BORCS7, LOC100507250, SERPINF2, ATXN3, FRG1, FMC1,
NAIP, OGFOD2, LINC02210, TRMT10C, PPP2R5B, RPS6KB1, AL139384.2, EIF2AK4, ADGRB3, TNFSF13, SANBR, ENSG00000248717, FAM135B, LINC01775, HNRNPR, DSTYK, SLC25A5, E2F6, AL157904.1, COXFA4, AC245014.3, ARNT, AL645608.1, ENSG00000272822, CNST,
AP4M1, RINT1, HJV, IL1RN, LARP4, ABCA3, TMSB4Y, MRPL19, RAB17, ENSG00000272259, BPTF, TRAPPC6B, TMEM214, SMPDL3A, NEU1, ENSG00000250222, TTC14-DT, DENR, FMNL1, SH3PXD2B, MAPK6-DT, AIMP2, SYT8, CREB5, AMACR,
RP2, RAB18, AC091979.2, SAMM50, C3, RNY1, ZRANB2-DT, C3orf38, PSMA6, FHIT, TSSK6, ENSG00000253549, NRIP3, RPL26, APOA1, CTDP1, DCPH1, MCM8, ENSG00000004866, RUSF1, SETD5, NR6A1, AC004825.2, ARHGEF28, PDRG1,
ENSG00000281501, COMMD10, TTC21B, SOX9-AS1, RPS6P17, RPL29, RPL27, CYB5D2, DEAF1, POLA2, ADAM28, USF2, PIGQ, TCIRG1, PGRMC1, ZMYND19, MYRFL, RPL32, CCDC97, FAM91A1, HNRNPA1, RNF130, TMEM248, LMBR1L, LINC00667,
SBNO1-AS1, PMS2, THEM6, MAD2L2, ZKSCAN2-DT, ANPEP, BTBD16, SNHG25, EVA1B, ENSG00000249898, CDK5RAP2, CASP8, RAD51C, BANP, PEX39, AC009093.4, HMGCR, RELA, LDLRAD4, CSNK1G2, MTHFD2, SLC66A3, TSSC4, TOB1-AS1, RERE,
GET1, SCLY, HEXIM1, COQ4, EIF2B4, RNU4ATAC, LOC105372295, ENSG00000144785, TLE6, RTL10, PTGES3, RAPH1, AP003306.1, LPIN1, AL358613.2, RNF103-CHMP3, OLFM2, XYLB, VPS28, ENSG00000261514, AGT, CELSR1, FIRRM, RBM18, ARHGEF12,
DAB1, CLUH, SLC71A1, ZNF688, VRTN, C19orf73, ENSG00000272645, ALAS1, ZNF821, AKT2, PCYT1A, MED4, HAPLN1, TAF2, STAT3, PTPN11, SUPT3H, MFF-DT, SNX30-DT, PTPN12, RPAP1, YBX1, ZGPAT, FLRT3, EXOC1,
SRSF6, PTPN14, SNAPC4, ETNK1, EIF3F, CCDC71, DNAH11, MRPL49, CHTOP, RBMS1, RBBP5, HOXB5, AC133552.5, LOC124900476, ST6GALNAC2, SEC31A, IGLV1-47, ENSG00000275198, CCZ1B, ERV3-1, LUC7L, SNHG32, SF3B6, ASTE1, PRLR,
MITD1, ENSG00000250061, NUP54, RNU5E-1, INO80B-WBP1, UBE2G1, TEX30, CDR2, AMD1, PTPN2, RBM23, CFAP418, DMAP1, ZNF274, KCTD5, RNF103, POMT1, NPL, SEL1L2, TRUB1, FGFR4, SERINC5, REEP4, DIS3L2, YAE1,
HUS1, AC008572.1, C11orf71, RPL7A, EOLA1-DT, SLBP, TFB2M, TIPRL, CKAP5, VGF, AL451085.1, NEK1, TMEM168, MIR449C, LOC100128362, AC007655.1, ENSG00000279901, AC106028.2, RMC1, ADH4, SCAND3, KAT2A, SMPD2, MYO19, IVD,
ABCC12, ZBTB34, RAB17-DT, TDRD7, ITGAL, IP6K2, NORAD, SLC9A7, RBM15B, TUT7, AGPS, UGP2, ENSG00000245552, AC021188.1, NEK7, EEF1D, ENSG00000280671, NRIP1, ATP5MC2, CCNG2, DPH1, ARHGEF7, EEFSEC, UTS2B, HRCT1,
HEXIM2-AS2, KLF11, AC123595.2, LTO1, LOC284788, FAM47E-STBD1, NR1H2, ENSG00000228432, ZNF234, SREBF1, ENSG00000271380, STEAP1, ENSG00000267740, CFAP74, NCKAP5L, TCTA, ENSG00000259235, BLTP2, KDM2A, ENSG00000229582, TIMP1, FAM120B, TUBG2, UBE2D3, WWC1,
RNF41, FAAH, ENSG00000232912, CCDC86P2, CPSF4, HEATR5A, FOSL2, ZNF20, ENSG00000259788, RPS15, FBXO21, GGNBP2, NOL10, AC083900.1, GRM2, ENSG00000280028, DNPEP, ZMAT2, LOC388282, PPIL2, BMP1, CREM, ENSG00000253196, EIF2B5, TMCC3,
DDIT4, AC087521.3, TMCO6, PHF1, ZNF212, PDIA4, TSNAX-DISC1, ZW10, PHKB, TSEN15, RGS20, TPRA1, LOC100505985, P4HB, PPP1R35, KCNE3, ZNF564, SCN3A, LSM11, AARS2, TSKU, HSPA4, BCL2L11, TNRC6A, NUP107,
MIR375, DOT1L, EYA3, ZNF761, RPS19, KLHDC8A, LSM10, MTR, CBLN2, ENSG00000204685, AL160291.1, KCNQ2, TMEM30A-DT, CLTCL1, IMPDH2, YOD1, ZNF232-AS1, SLC25A12, ENSG00000283352, RNU7-160P, CT75, PLA2G6, SH2B1, ENSG00000240790, PHRF1,
RGS5, ID2, S100A2, ARL5B, ECPAS, NAA50, ENSG00000248461, ANKRD36, TMEM44, AP5S1, IER5L, AL359182.1, SMPD3, PDXDC1, LINC02280, VDAC2, SLC30A6-DT, USP24, PHF3, SEPTIN10, IKZF3, ENSG00000256448, MCM2, MIR5707, ENSG00000166272,
ANKRD1, LETM1, WRAP73, B4GALNT1, NCOR1, TBC1D16, USP27X, C2orf76, BICDL1, PPP5C, OGA, ENSG00000264575, RAB4A, BBC3, MRPS24, PRMT5-DT, SFT2D1, HGD, DCP1A, BARHL1, ENSG00000250299, UBE2E3, CITED2, MDH1B, RHOF,
POLR2L, TRMT6, SUDS3, IRF1, PGAP2, DCLRE1B, ZSCAN12, ZFAND5, SMARCAL1, DUS1L, FMC1-LUC7L2, TDG, TRIM52, SPATS2L, GLUD1P3, MAP2K7, ENSG00000258504, AC010997.3, ZNF286B, AC008914.1, GLOD5, LOC101927468, TEX38, OGT, CYB561D1,
H3-3B, NR1D2, ENSG00000233871, SFI1, DDX5, ENSG00000230438, MBD3, USE1, ENSG00000260093, AC100835.1, SAT1-DT, THSD4, AMBRA1, AL353771.1, SMLR1, ENSG00000214646, CISTR, USP6NL, NFE2L2, ENSG00000248121, NAP1L1, GADD45A, GUSB, CCDC124, TJP3,
U2SURP-AS1, MORN1, CENPF, MRPL10, AHCTF1, VEGFB, SIK2, LINC01586, DDOST, TDP2, UBE2B, RNF111, FBXO30, ENSG00000261071, ENSG00000279879, RNU2-17P, CAAP1, MIDEAS, UFC1, SKOR1-AS1, TPRN, CHMP4A, FZD1, ZNF223, ZDHHC18,
PSMD3, METTL15, CTSA, LRRC37A5P, HRH3, B4GALT4, SNAP23, TMEM182, PROZ, CEP20, TGFB1, TMEM184A, ZCCHC8, COPS7B, YAF2, TENT5A, FOXRED2, SLC33A1, MON2, NARF-AS2, THAP3, GPHRB, RN7SKP92, BORCS5, LOC101927993,
MMS19, CCT6A, CWF19L1, APOH, MAG, G6PD, LARS2, CILK1, PNISR, CDCA7, LINC02008, SNORA57, SEC22B, SLC60A1, GAS2L3, SNHG12, CHCHD10, LINC02611, AC096745.2, TMX3, STRIP2, ATP5MK, TPST1, KIF21A, ATP2C1,
ELP4, ENSG00000215483, TBX10, DCP1B, NEDD4, NCAPG, ENSG00000282836, AL139120.1, SNHG21, NEDD1, ENSG00000229498, NIPA1, ARHGAP42-AS1, HIBADH, METTL18, ALYREF, POLR2M, IPO5, EIF4H, UMPS, TMEM181, PPM1G, POP4, AC008686.1, ENSG00000273345,
ZCCHC4, KIFAP3, CHD1L, PDGFRB, RTN4, IPO11, HSCB, IKZF5, CLPP, LINC03064, HNRNPH1, EXOC7, NUF2, PON3, ENSG00000111850, ELOA-AS1, CIZ1, PDXK, SNHG7, SLC38A7, CADPS2, STAT1, RAB10, EPB41L4B, ATP6V0D1-DT,
API5, PLAG1, SPCS2, ATP2B4, BPNT1, RARS1, GIPC2, CLDN7, RNA5SP60, BNIP2, ATMIN, ENSG00000258999, ENSG00000267179, FBXO38, ELMOD3, CAMK2B, VPS33A, AC114956.1, RNU5D-1, ENSG00000188002, TRMT13, NFIA, PEX5, FBXL17, DLGAP1-AS6,
TTLL4, STIP1, PAH, ALG5, ARHGAP32, ITPR1, IL17RB, TPGS1, ENSG00000259347, TRAF1, TAPBPL, EPHA3, ZNF84-DT, DDX55, SNAPC2, SPRED2, SNAPC3, KHK, MRPL44, RPL22L1, NOL11, KIF22, DNAJB9, ENSG00000237301, MIR6853,
PLIN5, PGC, SERTAD2, WDR20, PGBD4, SOS2, NKX2-1, CPSF6, ENSG00000228782, TTC31, LENG9, FAM162A, SOX9, GFOD3P, MRPS31, PDIA6, FBXL13, ENSG00000224093, LIPT1, CCNT1, NECAP2, TVP23C, PFKFB3, KRCC1, ENSG00000267477,
CHFR, AHRR, JMJD4, LINC00680, DUT, MAPK11, DLST, ENSG00000231154, PMF1-BGLAP, CANT1, CNTROB, TMEM87B, AC009269.5, RNVU1-27, SVOP, ACLY, SLC35E1, ENSG00000255104, CCR1, ORC1, CERS2, PDCD7, PMPCB, FHAD1, ENSG00000282527,
CHDH, LOC729732, RPS10, ETNK1-DT, RSRP1, NQO2-AS1, MCFD2, RPL23, NOL8, FSIP1, MTG1, EXO1, ANP32E, TOR1A, SMU1, SCAF1, SMG1P3, TIMM29, POM121C, MED27, LRRC46, METAP2, MBTPS1, IRAK4, TMEM256,
TACC3, VTRNA1-1, TMEM165, TLK2, HSP90AA1, PDS5A, MC3R, CD274, NEDD4L, CDC50A, GTF3A, CGRRF1, RORA-AS1, TATDN1, MOGAT1, CASZ1, BANF1, WDR70, SLC12A6, LINC03143, DCTPP1, GADD45B, LRRC58, AL137856.1, TTPAL,
LINC00242, ATF7IP, ENSG00000218363, MTRF1L, PRRT1B, ENSG00000258674, VPS36, CRIPT, CPS1, CDK11B, ABHD5, ENSG00000280302, PRPF19, ANKAR, HCG18, TAF4B, TOMM5, DTWD2, C11orf68, DNAAF5, PLCH1, ACADSB, EXTL1, TFG, HNRNPUL1,
ZNF329, NECTIN1, KAT2B, AC005342.1, AC002310.2, AL136141.1, PAQR9-AS1, PCCB, ARFGAP2, ENSG00000260430, RALGAPA1P1, SEMA6C, AC137630.3, FTSJ3, ARL6IP4, ENSG00000261574, KCTD21, TEX22, ZFP69B, TRAPPC3, AL355482.1, TUBB4B, ENSG00000280734, CCAR2, PSMC4,
ENSG00000269921, SMIM30, TBC1D2B, ZC3H12A, DNAJB2, SGMS1, CHIC2, PCBD2, SNORD54, AKAP1-DT, DCUN1D5, CACTIN, ANKLE2, ENSG00000244668, CERT1, C1orf35, ENSG00000272162, CFAP298, ENSG00000228274, ATPAF1, ZSWIM7, CEP295, TTC33, TONSL, RBM4,
ALG9, OXTR, OTOP2, KCNIP2-AS1, ENSG00000259522, LINC01970, ENSG00000231304, SLC35H1, PPP5D1P, DBI, APMAP, NEU3, TRMU, PHYH, ENSG00000228933, WDR83, HIC1, ZUP1, PCK2, VPS11, NUP210, LINC02482, MIS18A, LANCL1, CHRNA4,
EXOC3, SGO1, BECN1, ZNF202, SUN3, ENSG00000278144, EPN1, UBE2A, RPAP3, POM121, NUP188, VPS13B, PKP4, IER3IP1, ZNF777, LOC124904154, IER3, AC245884.8, AL355870.1, VPS26C, TAB1, A2M, WDR31, EPS8L3, LINC01291,
POLD3, AC090844.2, IMPA1, ENSG00000272556, ENSG00000277524, HSD17B11, COPS4, HSPB7, ARRDC4, ZNF678, ENSG00000250644, CFAP20, SRP72P2, ERCC6L2-AS1, ITCH, GUCY1A2, GTF3C1, SNORA21, KCNK12, DNAJC25-GNG10, ENSG00000258285, MFSD12, MXI1, FZD5, FSTL3,
SNRPD1, BAALC, ASNS, TXNIP, SLC39A4, DPP8, AC092675.2, TNFRSF10D, SNRNP27, PPP6C, HSPBAP1P1, SNORD3J, CPNE8, LINC03011, PERP, SUSD2, DNAH2, RIDA, ADIPOR2, TMEM45B, ENSG00000282682, ENSG00000267001, FER, NEAT1, LATS1,
CTBS, FLNA, RGMB, FRA10AC1, TTL, PIGF, AASDH, ALDH1B1, USP42, RGPD8, SLC38A2, AC084018.1, DDX11L10, COX7A2, R3HDM2, ENSG00000237945, HMGN3, CABLES2, U2SURP, TMEM14B, ENSG00000163156, PGRMC2, LOC105376060, NIN, ENSG00000264630,
CCDC102A, ZNF490, ENSG00000253603, RAB3GAP2, SNX30, DNAAF19, ENSG00000224579, ZBTB4, DDX46, PARP10, BIRC2, G6PC3, MIR9-3HG, LUC7L3, C5orf24, NSUN4, MTMR12, AC004069.1, HLA-A, ENSG00000238166, TIAL1, RPL10A, ENSG00000278050, MAP2, SPIN3,
CLINT1, AC051619.8, MANEA, TCTN1, TSFM, METAP1, ENSG00000262099, ZNF321P, WDR5, LOC100652758, UNC80, AC005920.1, ENSG00000275386, GNG10, H3P41, EAPP, NSUN6, ENSG00000213783, SLC71A3P, ENSG00000261094, ENSG00000267140, ENKUR, AMZ2, ZNF641, SRSF7,
MARCHF8, ARFRP1, NLGN2, NBEAL2, ATL1, CRLS1, CADM1, GALK1, ZC3H12C, NAMPT, ATG16L1, MTHFD1L, GTF2IP4, RSF1, KDM1A, LINC00485, CNOT9, RAD51D, PCBP1-AS1, GLRX3, RPS20P29, SNORA50C, FANCM, ZBTB35, MOB4,
DNAL1, MRPS18B, SRARP, RER1, AVPI1, GTF2I, RRBP1, ENSG00000196605, ZNF503, SYN1, ENSG00000225506, CUL7, WDR81, TEX261, SNAP47, PNRC1, STAT4-AS1, TRAPPC9, ADGRG7, PCSK1, Z93930.3, ENSG00000267676, ENSG00000255045, CCDC192, CTNNB1,
FERMT2, BMS1P4-AGAP5, AFF4-DT, SNORA7A, ATP1A1-AS1, AC145285.2, APH1A, ERBIN, SURF6, ENSG00000177418, DHRS13, CDK5RAP1, PPP6R3, SERAC1, USP40, ITGA3, UBR7, MAIP1, MRPL38, ZFPL1, RLF, TSNAX, BMERB1, LUC7L2, RNF43,
KAT5, SLC35A3, ADGRL1, ZNHIT3, LRIF1, PINK1, SERPINA12, RCL1, HNRNPLL, IRF9, SMYD4, ZNF540, CTSD, ENSG00000260702, MRPS28, SPRYD7, MAP3K5, FRS3, ZNF106, SPHK1, ADRA1D, NARS1, CCNL1, KCTD18, LIX1,
PRRG2, EGR1, ZNF600, RPS6KA3, COMTD1, FBXO48, OSMR, DTWD1, FLJ30679, LOC105371240, ASPSCR1, AL354813.1, CTNND1, CFAP52, CFL1P1, ZSCAN16-AS1, CLOCK, AC068580.1, RALGAPB, TMEM131L, PPP1R9A, ABAT, TM2D2, TPH2, UNC13A,
GRM1, SDC1, DENND4C, ENSG00000248161, SLC2A9, CENPT, UBE4A, EFCAB13, AVIL, CRYZL2P-SEC16B, EXOSC6, SMIM12, MAFK, CLCN7, SNTG1, OXA1L-DT, ENSG00000158169, STUM, FAM86C1P, VIP, ENSG00000256632, C7orf25, RNU2-63P, RTKN, RAB11A,
FNDC1, BET1, ENSG00000263293, DOP1B, ZBTB41, MARCHF4, IRF2, MZT1, PGBD5, DNPEP-AS1, NDUFAF5, DIAPH1-AS1, SIRT6, HELLS, FOXQ1, FKTN-AS1, PER2, ZNF362, POLR2C, ZFY, MRO, LCK, LINC01547, ENSG00000223473, NDUFC2-KCTD14,
SNRPC, LINC01820, MIR4519, ZNF781, EFNA1, RAB4A-AS1, GLRX2, CCDC34, CXXC5-AS1, SCP2, SEPTIN11, ENSG00000259316, RRP1, NKAP, MARCHF5, PTK7, TMEM82, ORMDL2, SNX15, ENSG00000253047, C14orf93, GPHRA, PPP1R21, LIG4, PSCA,
LOC105372480, LINC01275, ALG1L1P, EXOC3L1, AC135050.5, FBL, UTP25, GSTCD, ABCB6, EFCAB10, RPL22, ZFP30, RNU5F-1, POTEF, TBC1D2, ENSG00000279259, ENSG00000228903, AC233992.3, SNORD104, TMED10, AC064801.1, EPM2A-DT, CNIH1, IGDCC4, DDC,
TMEM220, CHAMP1, SNHG5, ELMOD2, ATP13A4, LRRC34, TMEM179, LLGL2, GLIS2, ZNF658, TRIM24, MRTFA, AC127002.2, STX3, AC011445.2, NHERF2, PTPN6, ATN1, AKAP9, GTF2H4, NDUFV1-DT, NBN, FAM21EP, ATF6, LINC02366,
YWHAH, DNAJC9-AS1, DIMT1, POLR3B, UBA6, UGCG, ENSG00000248587, FAM3C, CNOT4, GINS3, FAM185A, PXT1, MKKS, ID3, MTHFD2L, RIOX1, TNFAIP3, RAD51, ZNF529-AS1, LINC00112, SNAP25-AS1, CTXN2, DENND4B, H1-2, ZNF225,
SKIC8, ARHGEF39, MRPS31P5, ALKBH3-AS1, PDK4, LINC02259, NDUFA13, NANS, WEE2-AS1, KBTBD4, CCDC9, RBM45, PLOD2, AC004233.1, NCAPH2, F2, ZFPM1, SEC11C, SNORD48, SLC17A9, CRBN, ACSM2B, TAF12, PPP1R3C, ENSG00000234535,
BLOC1S6, AC010336.2, NPM3, ZNF700, DNER, CPE, CNOT1, ODAD4, CDK4, MIR6781, RBP4, CPLX2, SORT1, LOC101929566, TBKBP1, ENSG00000267314, FAM157A, ZNF26, FBF1, CCDC150, SYP, CHMP1B, ENSG00000268870, PYCR1, SPAG16,
NDUFA9, AL137802.2, MRPL21, KLHDC10, RPS2, FAM86B3P, SAMD12, AKAP13, AKAP1, AC091045.1, GRINA, FA2H, B4GAT1-DT, GSPT1, TUBA4A, SH3GLB2, EFHD1, CCDC186, ZNF473, ATAD1, ENSG00000260874, ZRANB2, ANKS3, LYPLA2, RUSC2,
ZNF865, GOLGA1, TWF1, PYURF, ENSG00000226200, RCAN1, TIMM44, ARID1A, WDR53, ENSG00000267174, ARL2BP, AC090607.5, MAB21L4, CAMLG, ATOSA, ENSG00000279840, PYROXD2, TTC23L, AL121583.1, TBL1X, RNU4-1, MECR, ANAPC7, RASL10B, AC117394.2,
SLC2A8, ENGASE, CLDN6, ENSG00000218617, AC068987.2, C6orf62, DMGDH, GALT, KIF3B, DMTF1-AS1, SEMA4F, AC016405.2, CNP, SEC61A2, ZNF426-DT, COQ5, TFEB, ASB1, ARRDC3, PEX12, POGK, FASTKD5, GLA, SLC23A1, RAB42,
CSDE1, BRWD3, PIGB, ZNF268, TNRC6C, SLC39A3, ENSG00000226242, NSUN5, SMIM15, RAP1GDS1, ABCB9, BRIX1, AC013546.1, ENSG00000272677, HIBCH, PLEKHG2, POLG, MIR7-3HG, ADAM22, ZNF286A, LINC01270, CHN2, CTSH, ENSG00000257800, BIRC3,
SLC8B1, KRT10, YKT6, ZNF572, SCAND1, UGGT1, INSIG2, PSMD14-DT, AGGF1, SEC24A, STX18-AS1, SYN3, SEC1P, XPO4, GNE, ENSG00000259579, LINC01829, NME1-NME2, LINC02593, ZNF136, FAM187A, HDAC2, RBBP6, MCMBP, ZNF594,
PSMG3-AS1, IKBKG, PSTK, KCTD11, PTDSS1, TOMM34, ENSG00000276678, FMNL3, AKAP2, PPIL4, ABITRAM, SRSF4, ENSG00000265758, RC3H1-DT, ZNF350, PKM, TTC7A, GCA, UBOX5, SUPT4H1, RCN1, RN7SL444P, PKD1L2, FIBP, HAUS5-DT,
TDRD3, LATS2, MIR4525, ENSG00000271040, BCKDHA, VPS72, ENSG00000270507, PARP16, XRRA1, BX284668.6, USP35, TFPI, SIRT4, AC073283.1, ANAPC5, AGBL2, BBOX1, ADGB, COPS8, TBC1D32, USP30, GMFB, ENSG00000230530, ENOX2, KANSL3,
ENSG00000275674, ZNF180, NUP155, PLK4, LOC780529, METTL8, CDKL4, ZNF354A, ENSG00000281126, UBR3, WDR74, COQ8A, DNPH1, SACK1D, JUND, ENSG00000272663, MTTP, SNORA16A, AIFM2, AMBP, ZNHIT6, WDR36, ENSG00000144455, H2AX, ZSCAN30,
MIR1302-3, SLC25A10, BTG3, R3HDM2-DT, MIB1, ZNF211, GON7, DERL2, GCFC2, CFAP65-AS1, MBD2, SLC7A11, TESC, F7, ARID5B, DOHH, ENSG00000249740, RPL27A, PCMTD2, SET, FOXN2, CDC14B, GCH1, LRCH3, RAD51-AS1,
AC027031.2, TFRC, PDCD6IPP2, BMPR1A, PDE11A, MDN1, NME1, RNU1-6P, MRPL48, PIEZO1, INTS12, LIG1, RBM34, RAP2B, AQP10, ENSG00000231793, PEX6, KIAA1143, LINC00869, JMJD1C, TMEM170A, SURF1, BMF, PDK2, AP4B1,
ANKRD13A, ENSG00000234690, PYROXD1, RPS5, ATP7B, MIR4754, C5orf63, OAZ1, ZNF425, AC108134.2, NAGPA, MTLN, PIK3R1, MIR5696, OXA1L, ENSG00000196826, IMMP1L, ARMH3, TTC23L-AS1, ENSG00000262772, NLRC5, ENSG00000267750, AP3B2, SPOCK2, RNU11,
PRKDC, PCDHB16, MFSD1, ENSG00000275294, HHATL, RSBN1, ZNF431, GTF2H2C, FGD4, RBMX2, SKP2, CDC25C, VMP1, CCDC74A, RMDN2, PGK1, ZFX-AS1, MTG2
